GO term: fatty acid transport
Species: Homo sapiens
Database: Gene Ontology annotations
Description: The directed movement of fatty acids into, out of or within a cell, or between cells, by means of some agent such as a transporter or pore. Fatty acids are aliphatic monocarboxylic acids liberated from naturally occurring fats and oils by hydrolysis.
Identifier: GO:0015908
Parent terms: is a lipid transport; is a monocarboxylic acid transport
Child terms with annotated genes: medium-chain fatty acid transport (2); prostaglandin transport (14); long-chain fatty acid transport (52); short-chain fatty acid transport (3); fatty acid transmembrane transport (14)
Aspect: biological process
Evidence codes: IBA biological aspect of ancestor; IDA direct assay; IEA electronic annotation; IEP expression pattern; IGI genetic interaction; IMP mutant phenotype; ISS sequence or structural similarity

Genes annotated directly (11):
- SLC25A17 (solute carrier family 25 member 17): involved in, IGI with UniProtKB:Q06497 PMID:12445829
- LYN (LYN proto-oncogene, Src family tyrosine kinase): involved in, IDA PMID:32958780
- MFSD2A (MFSD2 lysolipid transporter A, lysophospholipid): involved in, IMP PMID:26005865; ISS; IBA; IEA
- FABP2 (fatty acid binding protein 2): involved in, IBA; IEA
- GOT2 (glutamic-oxaloacetic transaminase 2): involved in, IEP PMID:9537447
- SLC27A3 (solute carrier family 27 member 3): involved in, IMP (occurs in endothelial cell; has target end location cytoplasmic side of membrane; has target start location external side of plasma membrane) PMID:32521232; IEA
- LYPLA1 (lysophospholipase 1): involved in, IDA PMID:32958780
- ACSL1 (acyl-CoA synthetase long chain family member 1): involved in, IMP (occurs in endothelial cell; has target end location cytoplasmic side of membrane; has target start location external side of plasma membrane) PMID:32521232; IEA
- SLC27A4 (solute carrier family 27 member 4): involved in, IMP (occurs in endothelial cell; has target end location cytoplasmic side of membrane; has target start location external side of plasma membrane) PMID:32521232
- PPARD (peroxisome proliferator activated receptor delta): involved in, ISS; IEA
- CD36 (CD36 molecule (CD36 blood group)): involved in, IDA PMID:32958780

Genes annotated directly: involved in, IBA (14):
- CRABP1 (cellular retinoic acid binding protein 1)
- CRABP2 (cellular retinoic acid binding protein 2)
- FABP1 (fatty acid binding protein 1)
- FABP12 (fatty acid binding protein 12)
- FABP4 (fatty acid binding protein 4)
- FABP5 (fatty acid binding protein 5)
- FABP5P3 (fatty acid binding protein 5 pseudogene 3)
- FABP6 (fatty acid binding protein 6)
- FABP7 (fatty acid binding protein 7)
- PMP2 (peripheral myelin protein 2)
- RBP1 (retinol binding protein 1)
- RBP2 (retinol binding protein 2)
- RBP5 (retinol binding protein 5)
- RBP7 (retinol binding protein 7)

Genes annotated directly: involved in, IEA (4):
SLC27A2 SLC27A5 SLC27A6 SLC43A3

Further genes annotated to more specific terms (57):
- ABCC4 (ATP binding cassette subfamily C member 4 (PEL blood group))
- ABCD1 (ATP binding cassette subfamily D member 1)
- ABCD2 (ATP binding cassette subfamily D member 2)
- ABCD3 (ATP binding cassette subfamily D member 3)
- ABCD4 (ATP binding cassette subfamily D member 4)
- ACE (angiotensin I converting enzyme)
- ACSL3 (acyl-CoA synthetase long chain family member 3)
- APOE (apolipoprotein E)
- BDKRB2 (bradykinin receptor B2)
- CPT1A (carnitine palmitoyltransferase 1A)
- CPT1B (carnitine palmitoyltransferase 1B)
- CPT2 (carnitine palmitoyltransferase 2)
- DRD2 (dopamine receptor D2)
- DRD3 (dopamine receptor D3)
- DRD4 (dopamine receptor D4)
- FABP3 (fatty acid binding protein 3)
- FABP9 (fatty acid binding protein 9)
- LEP (leptin)
- NMB (neuromedin B)
- NMUR2 (neuromedin U receptor 2)
- NOS2 (nitric oxide synthase 2)
- OC90 (otoconin 90)
- PLA2G10 (phospholipase A2 group X)
- PLA2G12A (phospholipase A2 group XIIA)
- PLA2G12B (phospholipase A2 group XIIB)
- PLA2G1B (phospholipase A2 group IB)
- PLA2G2A (phospholipase A2 group IIA)
- PLA2G2C (phospholipase A2 group IIC)
- PLA2G2D (phospholipase A2 group IID)
- PLA2G2E (phospholipase A2 group IIE)
- PLA2G2F (phospholipase A2 group IIF)
- PLA2G3 (phospholipase A2 group III)
- PLA2G4A (phospholipase A2 group IVA)
- PLA2G5 (phospholipase A2 group V)
- PNPLA8 (patatin like domain 8, phospholipase A2)
- PPARG (peroxisome proliferator activated receptor gamma)
- PROCA1 (protein interacting with cyclin A1)
- RPS6KB1 (ribosomal protein S6 kinase B1)
- SLC22A1 (solute carrier family 22 member 1)
- SLC22A11 (solute carrier family 22 member 11)
- SLC22A2 (solute carrier family 22 member 2)
- SLC22A6 (solute carrier family 22 member 6)
- SLC22A7 (solute carrier family 22 member 7)
- SLC22A8 (solute carrier family 22 member 8)
- SLC22A9 (solute carrier family 22 member 9)
- SLC25A20 (solute carrier family 25 member 20)
- SLC27A1 (solute carrier family 27 member 1)
- SLC2A1 (solute carrier family 2 member 1)
- SLC5A8 (solute carrier family 5 member 8)
- SLCO1B1 (solute carrier organic anion transporter family member 1B1)
- SLCO2A1 (solute carrier organic anion transporter family member 2A1)
- SLCO2B1 (solute carrier organic anion transporter family member 2B1)
- SLCO3A1 (solute carrier organic anion transporter family member 3A1)
- SLCO4A1 (solute carrier organic anion transporter family member 4A1)
- SPX (spexin hormone)
- THRSP (thyroid hormone responsive)
- UCP2 (uncoupling protein 2)
